Organism: Xenopus tropicalis
Source: Alliance of Genome Resources disease annotations
Evidence codes: IEA electronic annotation

Associated genes (2):
- clec3b (C-type lectin domain family 3 member B): implicated via orthology, IEA based on Clec3b (Mmu)
- nfix (nuclear factor I X): implicated via orthology, IEA based on Nfix (Mmu)

Disease: Scheuermann's disease
An osteochondrosis that results in abnormal bone growth and curvature located in thoracic vertebral column.
Identifier: DOID:13300
Synonyms: adolescent kyphoses; Adolescent Kyphosis; juvenile kyphoses; Juvenile Kyphosis; juvenile osteochondritis of the spine; juvenile osteochondrosis of Scheurermann
Parent terms: is a kyphosis; is a Spinal Osteochondrosis
